EEG with focal spikes
Homo sapiens, Human Phenotype Ontology gene annotations

EEG with focal sharp transient waves of a duration less than 80 msec.

Identifier: HP:0011193
Parent terms: is a EEG with focal epileptiform discharges
Child terms with annotated genes: EEG with series of focal spikes (1); EEG with central focal spikes (4); EEG with frontal focal spikes (6); EEG with occipital focal spikes (1); EEG with parietal focal spikes (4); EEG with temporal focal spikes (3)

Genes with this phenotype in their diseases (18):
- AKT3 (AKT serine/threonine kinase 3): Hemimegalencephaly (ORPHA:99802, frequent)
- CABP4 (calcium binding protein 4): Sleep-related hypermotor epilepsy (ORPHA:98784, occasional)
- CHRNA2 (cholinergic receptor nicotinic alpha 2 subunit): Sleep-related hypermotor epilepsy (ORPHA:98784, occasional)
- CHRNA4 (cholinergic receptor nicotinic alpha 4 subunit): Sleep-related hypermotor epilepsy (ORPHA:98784, occasional)
- CHRNB2 (cholinergic receptor nicotinic beta 2 subunit): Sleep-related hypermotor epilepsy (ORPHA:98784, occasional)
- CLCN4 (Cl-/H+ antiporter 4): CLCN4-related X-linked intellectual disability syndrome (ORPHA:485350, occasional)
- CNTNAP2 (contactin associated protein 2): CNTNAP2-related developmental and epileptic encephalopathy (ORPHA:163681, occasional)
- CRH (corticotropin releasing hormone): Sleep-related hypermotor epilepsy (ORPHA:98784, occasional)
- DEPDC5 (DEP domain containing 5, GATOR1 subcomplex subunit): Sleep-related hypermotor epilepsy (ORPHA:98784, occasional)
- KCNQ2 (potassium voltage-gated channel subfamily Q member 2): Self-limited neonatal/infantile epilepsy (ORPHA:140927, frequent)
- KCNT1 (potassium sodium-activated channel subfamily T member 1): Sleep-related hypermotor epilepsy (ORPHA:98784, occasional)
- LONP1 (lon peptidase 1, mitochondrial): Pyruvate dehydrogenase E1-alpha deficiency (ORPHA:79243, frequent)
- MED16 (mediator complex subunit 16): Guillouet-Gordon syndrome (OMIM:621220, 1/1)
- MTOR (mechanistic target of rapamycin kinase): Hemimegalencephaly (ORPHA:99802, frequent)
- PDHA1 (pyruvate dehydrogenase E1 subunit alpha 1): Pyruvate dehydrogenase E1-alpha deficiency (ORPHA:79243, frequent)
- PIGG (phosphatidylinositol glycan anchor biosynthesis class G (EMM blood group)): Early-onset epilepsy-intellectual disability-brain anomalies syndrome (ORPHA:488635, occasional); intellectual disability, autosomal recessive 53 (OMIM:616917)
- PIK3CA (phosphatidylinositol-4,5-bisphosphate 3-kinase catalytic subunit alpha): Hemimegalencephaly (ORPHA:99802, frequent)
- SCN2A (sodium voltage-gated channel alpha subunit 2): Self-limited neonatal/infantile epilepsy (ORPHA:140927, frequent)

Further genes annotated to more specific terms (10):
- SYT1 (synaptotagmin 1)
- ADGRG1 (adhesion G protein-coupled receptor G1)
- PI4KA (phosphatidylinositol 4-kinase alpha)
- ARHGEF9 (Cdc42 guanine nucleotide exchange factor 9)
- GNB1 (G protein subunit beta 1)
- GRIN2A (glutamate ionotropic receptor NMDA type subunit 2A)
- MCCC1 (methylcrotonyl-CoA carboxylase subunit 1)
- SPTAN1 (spectrin alpha, non-erythrocytic 1)
- SRPX2 (sushi repeat containing protein X-linked 2)
- TFE3 (transcription factor binding to IGHM enhancer 3)
